CPXCR1 (CPX chromosome region candidate 1)
Homo sapiens, ChEA3 tissue library, fibroblast

Content: genes co-expressed with the factor in samples of this tissue

Co-expressed genes (300):
ZNF114P1, RP11-275N1.3, RP11-529A4.15, RP11-338N12.1, CTD-3073N11.7, KRTAP8-3P, OR5BM1P, WBP1LP11, RP4-552O12.1, RP11-93B21.1, IGHV3OR16-7, RP11-684B2.5, IGKV2OR22-3, MTND1P24, HSFY1P1, TRBV17, OR4C15, VN1R28P, MOB1AP2, OR13F1, RP11-192B18.1, RP4-620E11.5, OR4L1, RP11-326A19.2, RP11-790I12.6,
OR51G2, RP3-419C19.3, RP11-747I9.1, AC008132.14, RP11-118H4.3, PCNPP2, PTP4A1P4, AC226150.3, SLC25A6P6, RP11-647P12.2, SIGLEC21P, AC106883.1, OR10G9, OR4A2P, TUBB4BP5, RP11-294C11.3, TRAV10, FAM90A18, FAM90A19, RP11-504E21.1, CTC-311G1.1, OR8K5, RP1-140K8.3, OR10G4, AK4P5,
RP11-536C10.21, OR6C1, RP11-955H22.4, PRSS3P3, OR7A15P, OR5D18, RP11-583F24.4, AKR1D1P1, RP11-1003J3.1, VN1R36P, OR5BL1P, FTLP13, RP11-380I10.3, OR51L1, RP11-179G8.1, AP000403.3, RP11-768G3.1, UGT2B29P, NDUFS5P4, HIRAP1, RP11-468N14.5, CLUHP11, RP11-170L3.7, AC136352.1, PIGPP4,
OR5M3, C1QL1P1, FTHL17, RP11-282M24.1, RP11-182E14.1, SAGE3P, GLUD1P9, OR14C36, OR8A2P, AC093063.2, MTND4P5, OR6C75, ZNF646P1, OR2G6, OR7G2, RP11-334E6.4, OR1M1, RP11-589N15.1, CARTPT, RP11-358N4.6, RP11-1217F2.21, RP11-399F4.1, OR4Q1P, OR5AC4P, LYZL2,
THEMIS3P, RPL32P35, SLC20A1P3, APCS, FAM166AP6, RP11-50I19.1, OR1I1, IRF5P1, RP11-380D15.2, MTND4P27, IFNL3, NCR2, RP11-746P2.6, UBTFL1, RP4-591B8.3, RP11-366M4.19, TPM3P3, GFRA4, OR2AP1, RP11-402P6.2, NPAP1P6, FAM47A, GTF2F2P2, KRT125P, POTEA,
RP11-16P20.2, EI24P3, BMP6P1, ADAM2, TRIM60P13, NPAP1P4, MTND2P18, TRAV3, RPS6P23, PPIAP17, PAWRP1, PPP1R2C, OR6B3, RP11-548K12.5, OR52N3P, RP11-59D5__B.3, MTCO3P28, MTND1P26, AKAP4, VN2R1P, TBC1D3P6, FAM187B2P, RP11-692E14.1, AC018880.1, RP11-534P19.1,
KRT18P50, RP11-88L20.1, IFNA16, AC005255.6, GARIN3, PNPT1P2, RP11-501H19.2, OR10G6, NIP7P1, MTND1P28, FABP9, RP11-104C4.2, PUDPP3, SLC2A7, HDGFL1, OR5BB1P, FMR1NB, OR2T6, FMO10P, MAGEB1, OR8C1P, RP11-434H6.2, GRAMD4P2, ANKRD66, MED15P8,
OR5T3, KRTAP10-7, LONRF2P2, USP17L27, USP17L28, USP17L29, USP17L30, MTND3P13, FAM24A, FAM90A10, DNAJB8, AC092638.1, RFPL3, POM121L3P, SPO11, GAS2L1P1, AGR3, LIPT1P1, MARK2P13, MTND5P35, OPN1MW3, OR6C3, TPRX2, SCGN, OR11H2,
RP11-390F10.3, RP11-626K17.5, OR4F7P, ABCD1P2, OR13A1, SPATA31A6, PABPC1P8, RP11-815J4.5, C16orf78, FATE1, PASD1, KLK15, PRAMEF34P, SPATA31D4, LYPLA1P1, SPATA31D3, TRPV5, LA16C-60G3.6, SPZ1, RP11-457I16.4, RPSAP68, PHKBP2, P2RY10BP, SLC22A12, RP11-813B8.1,
PRAMEF22, BNIP3P41, TMPRSS11GP, RNF152P1, RP3-477O4.5, LCN8, TRIM60P15, GPR42, HORMAD2, CH17-118O6.4, IL17A, CCR2, AC090954.5, NXF2B, SLC10A2, RP11-126O22.9, RP11-342M1.6, FABP3P2, SLC34A1, HSD3BP2, OR4K15, RP11-1113C11.2, SIGLEC12, SPRR2B, RP11-104H15.12,
HMGB3P12, GOLGA8EP, RP11-187E13.3, OR51I2, PRR35, ACTL9, TCP11X2, CTAGE16P, RP11-41L14.1, SPATA31F2P, VN2R3P, EIF4A3P1, CICP5, OR2AG1, PRAMEF15, OTP, RP11-339F13.2, ELOA3DP, OR5BN2P, BMI1P1, BRS3, FRG2HP, KRT28, CRP, GSTA6P,
RP11-314A15.3, TSPO2, OR2AH1P, MGAM2, CROCCP1, KNCN, OR8V1P, OR6C73P, TLK1P1, BPIFA4P, TMEM174, GRPEL2P3, RP3-431A14.4, PPP1R26P3, CTD-2014B16.1, RP4-551E13.2, KRTAP9-12P, GUCY2F, ITIH6, ZNF541, STRCP1, POM121L1P, AP003385.2, VENTXP7, CICP13
